Organism: Homo sapiens
Source: TFLink, small- and large-scale evidence (part 4 of 5)

Targets, continued:
PI4K2B, PI4KA, PI4KB, PIAS1, PIAS2, PIAS3, PIAS4, PIBF1, PICALM, PICK1, PIDD1, PIERCE1, PIERCE2, PIEZO1, PIEZO2, PIF1, PIGA, PIGB, PIGBOS1, PIGC, PIGF, PIGG, PIGH, PIGK, PIGL,
PIGM, PIGN, PIGO, PIGP, PIGQ, PIGS, PIGT, PIGU, PIGV, PIGW, PIGX, PIGZ, PIH1D1, PIH1D2, PIK3AP1, PIK3C2A, PIK3C2B, PIK3C3, PIK3CA, PIK3CB, PIK3CD, PIK3CG, PIK3IP1, PIK3R1, PIK3R2,
PIK3R3, PIK3R4, PIK3R5, PIKFYVE, PILRA, PIM1, PIM2, PIM3, PIMREG, PIN1, PIN4, PINK1, PINLYP, PINX1, PIP4K2A, PIP4K2B, PIP4K2C, PIP4P1, PIP4P2, PIP5K1A, PIP5K1B, PIP5K1C, PIP5KL1, PIPOX, PIR,
PISD, PITHD1, PITPNA, PITPNB, PITPNC1, PITPNM1, PITPNM2, PITPNM3, PITRM1, PITX1, PITX2, PITX3, PIWIL2, PIWIL4, PJA1, PJA2, PJVK, PKD1, PKD1L2, PKD2, PKD2L2, PKDCC, PKHD1L1, PKIA, PKIB,
PKIG, PKLR, PKM, PKMYT1, PKN1, PKN2, PKN3, PKNOX1, PKNOX2, PKP2, PKP3, PKP4, PLA2G12A, PLA2G15, PLA2G1B, PLA2G2C, PLA2G2D, PLA2G4A, PLA2G4B, PLA2G4C, PLA2G4D, PLA2G6, PLA2R1, PLAA, PLAAT1,
PLAAT3, PLAAT4, PLAC8, PLAG1, PLAGL1, PLAGL2, PLAT, PLAU, PLAUR, PLBD1, PLBD2, PLCB1, PLCB2, PLCB3, PLCB4, PLCD1, PLCD3, PLCD4, PLCG1, PLCG2, PLCH1, PLCH2, PLCL1, PLCL2, PLCXD1,
PLCXD2, PLD1, PLD2, PLD3, PLD4, PLD5, PLD6, PLEC, PLEK, PLEKHA1, PLEKHA2, PLEKHA3, PLEKHA4, PLEKHA5, PLEKHA6, PLEKHA7, PLEKHA8, PLEKHB1, PLEKHB2, PLEKHF1, PLEKHF2, PLEKHG1, PLEKHG2, PLEKHG3, PLEKHG4,
PLEKHG4B, PLEKHG5, PLEKHG6, PLEKHH1, PLEKHH2, PLEKHH3, PLEKHJ1, PLEKHM1, PLEKHM2, PLEKHM3, PLEKHN1, PLEKHO1, PLEKHO2, PLG, PLGRKT, PLIN2, PLIN3, PLIN5, PLK1, PLK2, PLK3, PLK4, PLLP, PLOD1, PLOD2,
PLOD3, PLP1, PLP2, PLPBP, PLPP1, PLPP3, PLPP5, PLPP6, PLPPR1, PLPPR2, PLPPR3, PLPPR5, PLRG1, PLS1, PLS3, PLSCR1, PLSCR2, PLSCR3, PLSCR4, PLTP, PLVAP, PLXDC1, PLXNA2, PLXNA3, PLXNA4,
PLXNB1, PLXNB2, PLXNB3, PLXNC1, PLXND1, PM20D2, PMAIP1, PMEL, PMEPA1, PMF1, PMFBP1, PML, PMM1, PMM2, PMP2, PMP22, PMPCA, PMPCB, PMS1, PMS2, PMVK, PNCK, PNISR, PNKD, PNKP,
PNMA1, PNMA2, PNMA8A, PNMA8C, PNMT, PNN, PNO1, PNP, PNPLA1, PNPLA2, PNPLA3, PNPLA4, PNPLA6, PNPLA7, PNPLA8, PNPO, PNPT1, PNRC1, PNRC2, POC1A, POC1B, POC1B-GALNT4, POC5, PODNL1, PODXL,
PODXL2, POFUT1, POFUT2, POFUT3, POFUT4, POGK, POGLUT1, POGLUT2, POGLUT3, POGZ, POLA1, POLA2, POLB, POLD1, POLD2, POLD3, POLD4, POLDIP2, POLDIP3, POLE, POLE2, POLE3, POLE4, POLG, POLG2,
POLH, POLI, POLK, POLL, POLM, POLN, POLQ, POLR1A, POLR1B, POLR1C, POLR1D, POLR1E, POLR1F, POLR1G, POLR1H, POLR2A, POLR2B, POLR2C, POLR2D, POLR2E, POLR2F, POLR2G, POLR2H, POLR2I, POLR2J,
POLR2J2, POLR2J3, POLR2K, POLR2L, POLR2M, POLR3A, POLR3B, POLR3C, POLR3D, POLR3E, POLR3F, POLR3G, POLR3GL, POLR3H, POLR3K, POLRMT, POM121, POM121C, POM121L2, POMGNT1, POMGNT2, POMK, POMP, POMT1, POMT2,
POMZP3, PON2, PON3, POP1, POP4, POP5, POP7, POPDC1, POPDC3, POR, PORCN, POT1, POTEF, POU2AF1, POU2AF3, POU2F1, POU2F2, POU2F3, POU3F1, POU3F2, POU4F1, POU5F1, POU6F1, POU6F2, PPA1,
PPA2, PPAN, PPARA, PPARD, PPARG, PPARGC1A, PPARGC1B, PPAT, PPCDC, PPCS, PPDPF, PPEF1, PPFIA1, PPFIA2, PPFIA3, PPFIA4, PPFIBP1, PPFIBP2, PPHLN1, PPIA, PPIB, PPIC, PPID, PPIE, PPIF,
PPIG, PPIH, PPIL1, PPIL2, PPIL3, PPIL4, PPIL6, PPIP5K2, PPL, PPM1A, PPM1B, PPM1D, PPM1E, PPM1F, PPM1G, PPM1H, PPM1J, PPM1K, PPM1L, PPM1M, PPM1N, PPME1, PPOX, PPP1CA, PPP1CB,
PPP1CC, PPP1R10, PPP1R11, PPP1R12A, PPP1R12B, PPP1R12C, PPP1R13B, PPP1R13L, PPP1R14A, PPP1R14B, PPP1R14C, PPP1R15A, PPP1R15B, PPP1R16A, PPP1R16B, PPP1R18, PPP1R1A, PPP1R1B, PPP1R1C, PPP1R2, PPP1R21, PPP1R26, PPP1R27, PPP1R35, PPP1R36,
PPP1R37, PPP1R3B, PPP1R3C, PPP1R3D, PPP1R3E, PPP1R3F, PPP1R3G, PPP1R42, PPP1R7, PPP1R8, PPP1R9A, PPP1R9B, PPP2CA, PPP2CB, PPP2R1A, PPP2R1B, PPP2R2A, PPP2R2D, PPP2R3A, PPP2R3B, PPP2R3C, PPP2R5A, PPP2R5B, PPP2R5C, PPP2R5D,
PPP2R5E, PPP3CA, PPP3CB, PPP3CC, PPP3R1, PPP4C, PPP4R1, PPP4R2, PPP4R3A, PPP4R3B, PPP4R4, PPP5C, PPP5D1P, PPP6C, PPP6R1, PPP6R2, PPP6R3, PPRC1, PPT1, PPT2, PPTC7, PPWD1, PQBP1, PRAC1, PRAC2,
PRADC1, PRAF2, PRAG1, PRAM1, PRAME, PRC1, PRCC, PRCD, PRCP, PRDM1, PRDM10, PRDM11, PRDM15, PRDM16, PRDM2, PRDM4, PRDM5, PRDM6, PRDM7, PRDM8, PRDX1, PRDX2, PRDX3, PRDX4, PRDX5,
PRDX6, PREB, PRELID1, PRELID2, PRELID3A, PRELID3B, PREP, PREPL, PREX1, PREX2, PRF1, PRH1, PRICKLE1, PRICKLE2, PRICKLE3, PRICKLE4, PRIM1, PRIM2, PRIMA1, PRIMPOL, PRKAA1, PRKAA2, PRKAB1, PRKAB2, PRKACA,
PRKACB, PRKAG1, PRKAG2, PRKAG3, PRKAR1A, PRKAR1B, PRKAR2A, PRKAR2B, PRKCA, PRKCB, PRKCD, PRKCE, PRKCG, PRKCH, PRKCI, PRKCQ, PRKCSH, PRKCZ, PRKD1, PRKD2, PRKD3, PRKDC, PRKG1, PRKG2, PRKN,
PRKRA, PRKRIP1, PRKX, PRLHR, PRLR, PRM3, PRMT1, PRMT2, PRMT2IP, PRMT3, PRMT5, PRMT6, PRMT7, PRMT9, PRND, PRNP, PRNT, PROB1, PROCA1, PROCR, PROK2, PROKR1, PROM1, PRORP, PROS1,
PROSER1, PROSER2, PROSER3, PROX1, PROZ, PRP4K, PRPF18, PRPF19, PRPF3, PRPF31, PRPF38A, PRPF38B, PRPF39, PRPF4, PRPF40A, PRPF40B, PRPF6, PRPF8, PRPH, PRPS1, PRPS1L1, PRPS2, PRPSAP1, PRPSAP2, PRR11,
PRR12, PRR13, PRR14, PRR14L, PRR15, PRR16, PRR23E, PRR29, PRR3, PRR34, PRR36, PRR4, PRR5, PRR5-ARHGAP8, PRR5L, PRR7, PRR9, PRRC1, PRRC2A, PRRC2B, PRRC2C, PRRG1, PRRG2, PRRG3, PRRG4,
PRRT1, PRRT2, PRRT3, PRRT4, PRRX1, PRSS12, PRSS16, PRSS2, PRSS21, PRSS22, PRSS23, PRSS27, PRSS36, PRSS56, PRSS57, PRTFDC1, PRTG, PRTN3, PRUNE1, PRUNE2, PRX, PRXL2A, PRXL2B, PRXL2C, PSAP,
PSAPL1, PSAT1, PSCA, PSD, PSD3, PSD4, PSEN1, PSEN2, PSENEN, PSG11, PSIP1, PSKH1, PSMA1, PSMA2, PSMA3, PSMA4, PSMA5, PSMA6, PSMA7, PSMB1, PSMB10, PSMB11, PSMB2, PSMB3, PSMB4,
PSMB5, PSMB6, PSMB7, PSMB8, PSMB9, PSMC1, PSMC2, PSMC3, PSMC3IP, PSMC4, PSMC5, PSMC6, PSMD1, PSMD10, PSMD11, PSMD12, PSMD13, PSMD14, PSMD2, PSMD3, PSMD4, PSMD5, PSMD6, PSMD7, PSMD8,
PSMD9, PSME1, PSME2, PSME3, PSME3IP1, PSME4, PSMF1, PSMG1, PSMG2, PSMG3, PSMG4, PSORS1C1, PSPC1, PSPH, PSRC1, PSTK, PSTPIP1, PSTPIP2, PTAFR, PTAR1, PTBP1, PTBP2, PTBP3, PTCD1, PTCD2,
PTCD3, PTCH1, PTCH2, PTCHD4, PTCRA, PTDSS1, PTDSS2, PTEN, PTER, PTGDS, PTGER1, PTGER3, PTGER4, PTGES, PTGES2, PTGES3, PTGES3L, PTGFRN, PTGR1, PTGR2, PTGR3, PTGS1, PTGS2, PTH1R, PTHLH,
PTK2, PTK2B, PTK6, PTK7, PTMA, PTMS, PTOV1, PTP4A1, PTP4A2, PTP4A3, PTPA, PTPDC1, PTPMT1, PTPN1, PTPN11, PTPN12, PTPN13, PTPN14, PTPN18, PTPN2, PTPN21, PTPN22, PTPN23, PTPN3, PTPN4,
PTPN5, PTPN6, PTPN7, PTPN9, PTPRA, PTPRB, PTPRC, PTPRD, PTPRE, PTPRF, PTPRG, PTPRH, PTPRJ, PTPRK, PTPRM, PTPRN, PTPRN2, PTPRO, PTPRR, PTPRS, PTPRU, PTPRZ1, PTRH1, PTRH2, PTRHD1,
PTS, PTTG1, PTTG1IP, PTX3, PUDP, PUF60, PUM1, PUM2, PUM3, PURA, PURB, PURG, PUS1, PUS10, PUS3, PUS7, PUS7L, PUSL1, PVALB, PVR, PVRIG, PWP1, PWP2, PWWP2A, PWWP2B,
PWWP3A, PXDC1, PXDN, PXK, PXMP2, PXMP4, PXN, PXT1, PXYLP1, PYCARD, PYCR1, PYCR2, PYCR3, PYGB, PYGL, PYGM, PYGO1, PYGO2, PYHIN1, PYM1, PYROXD1, PYROXD2, PYURF, PYY, QARS1,
QDPR, QKI, QNG1, QPCT, QPCTL, QRFP, QRICH1, QRSL1, QSER1, QSOX1, QSOX2, QTGAL, QTMAN, QTRT1, QTRT2, R3HCC1, R3HCC1L, R3HDM1, R3HDM2, R3HDM4, RAB10, RAB11A, RAB11B, RAB11FIP1, RAB11FIP2,
RAB11FIP3, RAB11FIP4, RAB11FIP5, RAB12, RAB13, RAB14, RAB15, RAB17, RAB18, RAB1A, RAB1B, RAB20, RAB21, RAB22A, RAB23, RAB24, RAB26, RAB27A, RAB27B, RAB28, RAB29, RAB2A, RAB2B, RAB30, RAB31,
RAB32, RAB33A, RAB33B, RAB34, RAB35, RAB36, RAB37, RAB39A, RAB39B, RAB3A, RAB3B, RAB3C, RAB3D, RAB3GAP1, RAB3GAP2, RAB3IL1, RAB3IP, RAB40B, RAB40C, RAB42, RAB43, RAB44, RAB4A, RAB4B, RAB5A,
RAB5B, RAB5C, RAB5IF, RAB6A, RAB6B, RAB6C, RAB6D, RAB7A, RAB7B, RAB8A, RAB8B, RAB9A, RAB9B, RABAC1, RABEP1, RABEP2, RABEPK, RABGAP1, RABGAP1L, RABGEF1, RABGGTA, RABGGTB, RABIF, RABL2A, RABL2B,
RABL3, RABL6, RAC1, RAC2, RAC3, RACGAP1, RACK1, RAD1, RAD17, RAD18, RAD21, RAD21L1, RAD23A, RAD23B, RAD50, RAD51, RAD51AP1, RAD51AP2, RAD51B, RAD51C, RAD51D, RAD52, RAD54B, RAD54L, RAD9A,
RAD9B, RADIL, RADX, RAE1, RAET1E, RAET1G, RAET1L, RAF1, RAG1, RAG2, RAI1, RAI14, RALA, RALB, RALBP1, RALGAPA1, RALGAPA2, RALGAPB, RALGDS, RALGPS1, RALGPS2, RALY, RAMAC, RAMP1, RAMP2,
RAN, RANBP1, RANBP10, RANBP17, RANBP2, RANBP3, RANBP6, RANBP9, RANGAP1, RANGRF, RAP1A, RAP1B, RAP1GAP, RAP1GAP2, RAP1GDS1, RAP2A, RAP2B, RAP2C, RAPGEF1, RAPGEF2, RAPGEF3, RAPGEF4, RAPGEF5, RAPGEF6, RAPGEFL1,
RAPH1, RARA, RARB, RARG, RARS1, RARS2, RASA1, RASA2, RASA3, RASA4, RASAL1, RASAL2, RASAL3, RASD1, RASD2, RASEF, RASGEF1B, RASGEF1C, RASGRF1, RASGRF2, RASGRP1, RASGRP2, RASGRP3, RASGRP4, RASIP1,
RASL10A, RASL10B, RASL11A, RASL11B, RASL12, RASSF1, RASSF2, RASSF3, RASSF4, RASSF5, RASSF6, RASSF7, RASSF8, RASSF9, RAVER1, RAVER2, RB1, RB1CC1, RBAK, RBAK-RBAKDN, RBBP4, RBBP5, RBBP6, RBBP7, RBBP8,
RBBP9, RBCK1, RBFA, RBFOX2, RBIS, RBKS, RBL1, RBL2, RBM10, RBM11, RBM12, RBM12B, RBM14, RBM15, RBM15B, RBM17, RBM18, RBM19, RBM20, RBM22, RBM23, RBM24, RBM25, RBM26, RBM27,
RBM28, RBM3, RBM33, RBM34, RBM38, RBM39, RBM4, RBM41, RBM42, RBM43, RBM45, RBM47, RBM48, RBM4B, RBM5, RBM6, RBM7, RBM8A, RBMS1, RBMS2, RBMS3, RBMX, RBMX2, RBMXL1, RBP4,
RBP5, RBPJ, RBPJL, RBPMS, RBSN, RBX1, RC3H1, RC3H2, RCAN1, RCAN2, RCAN3, RCBTB1, RCBTB2, RCC1, RCC1L, RCC2, RCCD1, RCE1, RCHY1, RCL1, RCN1, RCN2, RCN3, RCOR1, RCOR2,
RCOR3, RCSD1, RDH10, RDH11, RDH13, RDH14, RDH5, RDM1, RDX, RECK, RECQL, RECQL4, RECQL5, REEP1, REEP2, REEP3, REEP4, REEP5, REEP6, REG4, REL, RELA, RELB, RELCH, RELL1,
RELL2, RELN, RELT, REM1, REM2, RENBP, REPIN1, REPS1, REPS2, RER1, RERE, RERG, RESF1, RESP18, REST, RETREG1, RETREG2, RETREG3, RETSAT, REV1, REV3L, REX1BD, REXO1, REXO2, REXO4,
REXO5, RFC1, RFC2, RFC3, RFC4, RFC5, RFESD, RFFL, RFK, RFLNA, RFNG, RFPL2, RFT1, RFTN1, RFWD3, RFX1, RFX2, RFX3, RFX4, RFX5, RFX6, RFX7, RFX8, RFXANK, RFXAP,
RGCC, RGL1, RGL2, RGL3, RGL4, RGMB, RGP1, RGPD8, RGR, RGS1, RGS10, RGS12, RGS13, RGS14, RGS16, RGS17, RGS18, RGS19, RGS2, RGS20, RGS3, RGS4, RGS5, RGS6, RGS7,
RGS9, RGS9BP, RGSL1, RHBDD1, RHBDD2, RHBDD3, RHBDF1, RHBDF2, RHBDL1, RHBDL2, RHBDL3, RHBG, RHCE, RHCG, RHEB, RHEBL1, RHEX, RHNO1, RHOA, RHOB, RHOBTB1, RHOBTB2, RHOBTB3, RHOC, RHOD,
RHOF, RHOG, RHOH, RHOJ, RHOQ, RHOT1, RHOT2, RHOV, RHPN1, RHPN2, RIBC1, RIBC2, RIC1, RIC3, RIC8A, RIC8B, RICTOR, RIDA, RIF1, RIGI, RIIAD1, RILP, RILPL1, RILPL2, RIMKLA,
RIMKLB, RIMOC1, RIMS1, RIMS2, RIMS3, RIN1, RIN2, RIN3, RING1, RINL, RINT1, RIOK1, RIOK2, RIOK3, RIOX1, RIOX2, RIPK1, RIPK2, RIPK4, RIPOR1, RIPOR2, RIPPLY2, RIT1, RITA1, RLBP1,
RLF, RLIG1, RLIM, RMC1, RMDN1, RMDN2, RMDN3, RMI1, RMI2, RMND1, RMND5A, RMND5B, RMP64, RNASE11, RNASE2, RNASE4, RNASE6, RNASE9, RNASEH1, RNASEH2A, RNASEH2B, RNASEH2C, RNASEK, RNASEK-C17orf49, RNASET2,
RND1, RND2, RND3, RNF10, RNF103, RNF11, RNF111, RNF113A, RNF114, RNF115, RNF121, RNF122, RNF123, RNF125, RNF126, RNF128, RNF13, RNF130, RNF133, RNF135, RNF138, RNF139, RNF14, RNF141, RNF144A,
RNF144B, RNF145, RNF146, RNF149, RNF150, RNF151, RNF152, RNF157, RNF166, RNF167, RNF168, RNF169, RNF17, RNF170, RNF180, RNF181, RNF182, RNF185, RNF186, RNF187, RNF19A, RNF19B, RNF2, RNF20, RNF207,
RNF212, RNF213, RNF214, RNF215, RNF216, RNF217, RNF220, RNF222, RNF223, RNF224, RNF227, RNF24, RNF25, RNF26, RNF31, RNF32, RNF34, RNF38, RNF39, RNF4, RNF40, RNF41, RNF43, RNF44, RNF5,
RNF6, RNF7, RNF8, RNFT1, RNFT2, RNGTT, RNH1, RNLS, RNMT, RNPC3, RNPEP, RNPEPL1, RNPS1, RO60, ROBO1, ROBO2, ROBO3, ROBO4, ROCK1, ROCK2, ROGDI, ROM1, ROMO1, ROPN1B, ROPN1L,
ROR1, ROR2, RORA, RORB, RORC, RP1, RP1L1, RP2, RP9, RPA1, RPA2, RPA3, RPAIN, RPAP1, RPAP2, RPAP3, RPE, RPEL1, RPF1, RPF2, RPGR, RPGRIP1, RPGRIP1L, RPH3A, RPH3AL,
RPIA, RPL10, RPL10A, RPL11, RPL12, RPL13, RPL13A, RPL14, RPL15, RPL17, RPL17-C18orf32, RPL18, RPL18A, RPL19, RPL21, RPL22, RPL22L1, RPL23, RPL23A, RPL24, RPL26, RPL26L1, RPL27, RPL27A, RPL28,
RPL29, RPL3, RPL30, RPL31, RPL32, RPL34, RPL35, RPL35A, RPL36, RPL36A, RPL36A-HNRNPH2, RPL36AL, RPL37, RPL37A, RPL38, RPL39, RPL39L, RPL4, RPL41, RPL5, RPL6, RPL7, RPL7A, RPL7L1, RPL8,
RPL9, RPLP0, RPLP1, RPLP2, RPN1, RPN2, RPP14, RPP21, RPP25, RPP25L, RPP30, RPP38, RPP40, RPRD1A, RPRD1B, RPRD2, RPRM, RPRML, RPS10, RPS10-NUDT3, RPS11, RPS12, RPS13, RPS14, RPS15,
RPS15A, RPS16, RPS17, RPS18, RPS19, RPS19BP1, RPS2, RPS20, RPS21, RPS23, RPS24, RPS25, RPS26, RPS27, RPS27A, RPS27L, RPS28, RPS29, RPS3, RPS3A, RPS4X, RPS4Y1, RPS5, RPS6, RPS6KA1,
RPS6KA2, RPS6KA3, RPS6KA4, RPS6KA5, RPS6KA6, RPS6KB1, RPS6KB2, RPS6KC1, RPS6KL1, RPS7, RPS8, RPS9, RPSA, RPTOR, RPUSD1, RPUSD2, RPUSD3, RPUSD4, RRAGA, RRAGB, RRAGC, RRAGD, RRAS, RRAS2, RRBP1,
RREB1, RRM1, RRM2, RRM2B, RRN3, RRP1, RRP12, RRP15, RRP1B, RRP36, RRP7A, RRP8, RRP9, RRS1, RSAD1, RSAD2, RSBN1, RSBN1L, RSF1, RSL1D1, RSL24D1, RSPH1, RSPH14, RSPH3, RSPH4A,
RSPO3, RSPRY1, RSRC1, RSRC2, RSRP1, RSU1, RTBDN, RTCA, RTCB, RTEL1, RTEL1-TNFRSF6B, RTF1, RTF2, RTKN, RTKN2, RTL10, RTL5, RTL6, RTL8A, RTL8B, RTL8C, RTN1, RTN2, RTN3, RTN4,
RTN4IP1, RTN4R, RTN4RL1, RTN4RL2, RTP3, RTP4, RTRAF, RTTN, RUBCN, RUBCNL, RUFY1, RUFY2, RUFY3, RUFY4, RUMY1, RUMY2, RUMY4, RUNDC1, RUNDC3A, RUNDC3B, RUNX1, RUNX1T1, RUNX2, RUNX3, RUSC1,
RUSC2, RUSF1, RUVBL1, RUVBL2, RWDD1, RWDD2A, RWDD2B, RWDD3, RWDD4, RXFP1, RXFP3, RXFP4, RXRA, RXRB, RXYLT1, RYBP, RYK, RYR1, RYR2, RYR3, S100A1, S100A10, S100A11, S100A12, S100A13,
S100A14, S100A16, S100A2, S100A3, S100A4, S100A5, S100A6, S100A8, S100A9, S100B, S100P, S100PBP, S100Z, S1PR1, S1PR2, S1PR4, SAA1, SAA2, SAA2-SAA4, SAAL1, SAC3D1, SACK1A, SACK1B, SACK1D, SACK1E,
SACK1F, SACK1G, SACK1H, SACM1L, SACS, SAE1, SAFB, SAFB2, SALL1, SALL2, SALL4, SAMD10, SAMD11, SAMD12, SAMD13, SAMD14, SAMD15, SAMD3, SAMD4A, SAMD4B, SAMD5, SAMD8, SAMD9, SAMHD1, SAMM50,
SAMTOR, SANBR, SAP130, SAP18, SAP30, SAP30BP, SAP30L, SAPCD2, SAR1A, SAR1B, SARAF, SARDH, SARM1, SARNP, SARS1, SARS2, SART1, SART3, SASH1, SASH3, SASS6, SAT1, SAT2, SATB1, SATB2,
SAV1, SAXO1, SAXO2, SAXO4, SAXO5, SAXO6, SAYSD1, SBDS, SBF1, SBF2, SBK1, SBK2, SBNO1, SBNO2, SC5D, SCAF1, SCAF11, SCAF4, SCAF8, SCAI, SCAMP1, SCAMP2, SCAMP3, SCAMP4, SCAMP5,
SCAND1, SCAND3, SCAP, SCAPER, SCARA5, SCARB1, SCARB2, SCARF1, SCARF2, SCD, SCD5, SCFD1, SCFD2, SCG2, SCG3, SCG5, SCGB1D2, SCGB2A1, SCGB2B2, SCGB3A2, SCGN, SCIMP, SCLT1, SCLY, SCMH1,
SCML1, SCML2, SCML4, SCN10A, SCN11A, SCN1A, SCN1B, SCN2A, SCN2B, SCN3A, SCN4A, SCN4B, SCN5A, SCN8A, SCN9A, SCNM1, SCNN1A, SCNN1D, SCNN1G, SCO1, SCO2, SCOC, SCP2, SCPEP1, SCRIB,
SCRN1, SCRN2, SCRN3, SCRT1, SCRT2, SCUBE2, SCYL1, SCYL2, SCYL3, SDAD1, SDC1, SDC2, SDC3, SDC4, SDCBP, SDCBP2, SDCCAG8, SDE2, SDF2, SDF2L1, SDF4, SDHA, SDHAF1, SDHAF2, SDHAF3,
SDHAF4, SDHB, SDHC, SDHD, SDK1, SDK2, SDR16C5, SDR39U1, SDR42E1, SDS, SDSL, SEC11A, SEC11C, SEC13, SEC14L1, SEC14L2, SEC14L4, SEC14L5, SEC16A, SEC16B, SEC22A, SEC22B, SEC22C, SEC23A, SEC23B,
SEC23IP, SEC24A, SEC24B, SEC24C, SEC24D, SEC31A, SEC61A1, SEC61A2, SEC61B, SEC61G, SEC62, SEC63, SECISBP2, SECISBP2L, SECTM1, SEH1L, SEL1L, SEL1L2, SEL1L3, SELENBP1, SELENOF, SELENOH, SELENOI, SELENOK, SELENOM,
SELENON, SELENOO, SELENOP, SELENOS, SELENOT, SELENOW, SELL, SELPLG, SEM1, SEMA3A, SEMA3B, SEMA3C, SEMA3D, SEMA3F, SEMA3G, SEMA4A, SEMA4B, SEMA4C, SEMA4D, SEMA4F, SEMA4G, SEMA5A, SEMA5B, SEMA6A, SEMA6C,
SEMA6D, SEMA7A, SENP1, SENP2, SENP3, SENP3-EIF4A1, SENP5, SENP6, SENP7, SENP8, SEPHS1, SEPHS2, SEPSECS, SEPTIN1, SEPTIN10, SEPTIN11, SEPTIN2, SEPTIN3, SEPTIN4, SEPTIN5, SEPTIN6, SEPTIN7, SEPTIN8, SEPTIN9, SERAC1,
SERBP1, SERF2, SERGEF, SERHL2, SERINC1, SERINC2, SERINC3, SERINC4, SERINC5, SERP1, SERP2, SERPINA1, SERPINA10, SERPINA11, SERPINA12, SERPINA5, SERPINA6, SERPINA9, SERPINB1, SERPINB6, SERPINB7, SERPINB8, SERPINB9, SERPIND1, SERPINE1,
SERPINE2, SERPINF1, SERPING1, SERPINH1, SERPINI1, SERTAD1, SERTAD2, SERTAD3, SESN1, SESN2, SESN3, SESTD1, SET, SETBP1, SETD1A, SETD1B, SETD2, SETD3, SETD4, SETD5, SETD6, SETD7, SETD9, SETDB1, SETDB2,
SETMAR, SETX, SEZ6, SEZ6L, SEZ6L2, SF1, SF3A1, SF3A2, SF3A3, SF3B1, SF3B2, SF3B3, SF3B4, SF3B5, SF3B6, SFI1, SFMBT1, SFN, SFPQ, SFR1, SFRP4, SFSWAP, SFT2D1, SFT2D2, SFT2D3,
SFTA2, SFTPB, SFTPD, SFXN1, SFXN2, SFXN3, SFXN4, SFXN5, SGCA, SGCB, SGCD, SGCE, SGF29, SGK1, SGK2, SGK3, SGMS1, SGMS2, SGO1, SGO2, SGPL1, SGPP1, SGPP2, SGSH, SGSM1,
SGSM2, SGSM3, SGTA, SGTB, SH2B1, SH2B2, SH2B3, SH2D1B, SH2D2A, SH2D3A, SH2D3C, SH2D4A, SH2D5, SH2D6, SH2D7, SH3BGR, SH3BGRL, SH3BGRL2, SH3BGRL3, SH3BP1, SH3BP2, SH3BP4, SH3BP5, SH3BP5L, SH3D19,
SH3GL1, SH3GLB1, SH3GLB2, SH3KBP1, SH3PXD2A, SH3PXD2B, SH3RF1, SH3RF2, SH3RF3, SH3TC1, SH3TC2, SH3YL1, SHANK2, SHARPIN, SHB, SHBG, SHC1, SHC2, SHC4, SHCBP1, SHE, SHF, SHFL, SHH, SHISA2,
SHISA3, SHISA4, SHISA5, SHISA8, SHKBP1, SHLD1, SHLD2, SHLD3, SHMT1, SHMT2, SHOC1, SHOC2, SHOX2, SHPK, SHPRH, SHQ1, SHROOM1, SHROOM2, SHROOM3, SHROOM4, SHTN1, SIAE, SIAH1, SIAH2, SIDT1,
SIDT2, SIGIRR, SIGLEC1, SIGLEC10, SIGLEC12, SIGLEC14, SIGLEC15, SIGLEC5, SIGLEC6, SIGLEC8, SIGLECL1, SIGMAR1, SIK2, SIK3, SIKE1, SIL1, SIM1, SIM2, SIMC1, SIN3A, SIN3B, SINHCAF, SIPA1, SIPA1L1, SIPA1L3,
SIRAL1, SIRAL2, SIRPA, SIRPB1, SIRPB2, SIRPG, SIRT1, SIRT2, SIRT3, SIRT4, SIRT5, SIRT6, SIRT7, SIVA1, SIX1, SIX2, SIX4, SIX5, SKA1, SKA2, SKA3, SKAP2, SKI, SKIC2, SKIC3,
SKIC8, SKIDA1, SKIL, SKP1, SKP2, SLA, SLAIN1, SLAIN2, SLAMF1, SLAMF7, SLBP, SLC10A3, SLC10A4, SLC10A7, SLC11A1, SLC11A2, SLC12A1, SLC12A2, SLC12A4, SLC12A5, SLC12A6, SLC12A7, SLC12A8, SLC12A9, SLC13A4,
SLC13A5, SLC14A2, SLC15A2, SLC15A3, SLC15A4, SLC16A1, SLC16A10, SLC16A13, SLC16A14, SLC16A2, SLC16A3, SLC16A4, SLC16A5, SLC16A6, SLC16A7, SLC16A8, SLC16A9, SLC17A1, SLC17A2, SLC17A3, SLC17A4, SLC17A5, SLC17A6, SLC17A7, SLC17A9,
SLC18A1, SLC18B1, SLC19A1, SLC19A2, SLC1A1, SLC1A2, SLC1A3, SLC1A4, SLC1A5, SLC1A6, SLC1A7, SLC20A1, SLC20A2, SLC22A11, SLC22A15, SLC22A16, SLC22A17, SLC22A23, SLC22A31, SLC22A4, SLC22A5, SLC22A7, SLC23A1, SLC23A2, SLC24A1,
SLC24A4, SLC24A5, SLC25A1, SLC25A10, SLC25A11, SLC25A12, SLC25A13, SLC25A14, SLC25A15, SLC25A16, SLC25A17, SLC25A18, SLC25A19, SLC25A20, SLC25A21, SLC25A22, SLC25A23, SLC25A24, SLC25A25, SLC25A26, SLC25A27, SLC25A28, SLC25A29, SLC25A3, SLC25A30,
SLC25A32, SLC25A33, SLC25A34, SLC25A35, SLC25A36, SLC25A37, SLC25A38, SLC25A39, SLC25A4, SLC25A40, SLC25A42, SLC25A43, SLC25A44, SLC25A45, SLC25A46, SLC25A48, SLC25A5, SLC25A51, SLC25A53, SLC25A6, SLC26A11, SLC26A2, SLC26A3, SLC26A4, SLC26A5,
SLC26A6, SLC27A1, SLC27A2, SLC27A3, SLC27A4, SLC27A5, SLC27A6, SLC29A1, SLC29A2, SLC29A3, SLC2A1, SLC2A10, SLC2A11, SLC2A12, SLC2A13, SLC2A14, SLC2A3, SLC2A4, SLC2A4RG, SLC2A5, SLC2A6, SLC2A8, SLC2A9, SLC30A1, SLC30A4,
SLC30A5, SLC30A6, SLC30A7, SLC30A9, SLC31A1, SLC31A2, SLC33A1, SLC33A2, SLC34A1, SLC34A2, SLC35A1, SLC35A2, SLC35A3, SLC35A4, SLC35A5, SLC35B1, SLC35B2, SLC35B3, SLC35B4, SLC35C1, SLC35D1, SLC35D2, SLC35D3, SLC35D4, SLC35E1,
SLC35E2A, SLC35E2B, SLC35E3, SLC35E4, SLC35F1, SLC35F2, SLC35F3, SLC35F4, SLC35F5, SLC35F6, SLC35G1, SLC35G2, SLC35H1, SLC36A1, SLC36A3, SLC36A4, SLC37A1, SLC37A2, SLC37A3, SLC38A1, SLC38A10, SLC38A11, SLC38A12, SLC38A2, SLC38A5,
SLC38A6, SLC38A7, SLC38A9, SLC39A1, SLC39A10, SLC39A11, SLC39A13, SLC39A14, SLC39A2, SLC39A3, SLC39A4, SLC39A6, SLC39A7, SLC39A8, SLC39A9, SLC3A2, SLC41A1, SLC41A2, SLC41A3, SLC43A1, SLC43A2, SLC43A3, SLC44A1, SLC44A2, SLC44A3,
SLC44A4, SLC45A1, SLC45A2, SLC45A4, SLC46A1, SLC46A3, SLC47A2, SLC48A1, SLC49A3, SLC49A4, SLC4A11, SLC4A1AP, SLC4A2, SLC4A3, SLC4A4, SLC4A5, SLC4A7, SLC4A8, SLC4A9, SLC50A1, SLC51A, SLC51B, SLC52A2, SLC52A3, SLC5A2,
SLC5A3, SLC5A4, SLC5A6, SLC60A1, SLC60A2, SLC61A1, SLC66A1, SLC66A1LP, SLC66A2, SLC66A3, SLC67A1, SLC67A1-AS, SLC67A2, SLC68A1, SLC6A11, SLC6A12, SLC6A15, SLC6A17, SLC6A6, SLC6A8, SLC71A1, SLC71A2, SLC71A3P, SLC75A1, SLC7A1,
SLC7A10, SLC7A11, SLC7A5, SLC7A6, SLC7A6OS, SLC7A7, SLC7A8, SLC8A1, SLC8A2, SLC8A3, SLC8B1, SLC9A1, SLC9A2, SLC9A4, SLC9A5, SLC9A6, SLC9A7, SLC9A8, SLC9B1, SLC9B2, SLC9C1, SLC9C2, SLC9D1, SLCO2A1, SLCO2B1,
SLCO3A1, SLCO4A1, SLCO4C1, SLCO5A1, SLCO6A1, SLF1, SLF2, SLFN11, SLFN12, SLFN13, SLFN5, SLIRP, SLIRP-OT1, SLIT1, SLIT3, SLITRK3, SLITRK5, SLK, SLMAP, SLPI, SLTM, SLU7, SLX4, SLX4IP, SLX9,
SMAD1, SMAD2, SMAD3, SMAD4, SMAD5, SMAD6, SMAD7, SMAD9, SMAGP, SMAP1, SMAP2, SMARCA1, SMARCA2, SMARCA4, SMARCA5, SMARCAD1, SMARCAL1, SMARCB1, SMARCC1, SMARCC2, SMARCD1, SMARCD2, SMARCD3, SMARCE1, SMC1A,
SMC1B, SMC2, SMC3, SMC4, SMC5, SMC6, SMCHD1, SMCO2, SMCO4, SMCR8, SMDT1, SMG1, SMG5, SMG6, SMG7, SMG8, SMG9, SMIM1, SMIM10, SMIM10L1, SMIM10L2A, SMIM10L2B, SMIM12, SMIM13, SMIM14,
SMIM15, SMIM18, SMIM19, SMIM20, SMIM24, SMIM26, SMIM29, SMIM30, SMIM32, SMIM36, SMIM5, SMIM7, SMIM8, SMKR1, SMN1, SMNDC1, SMO, SMOC1, SMOX, SMPD1, SMPD2, SMPD3, SMPD4, SMPDL3A, SMPDL3B,
SMS, SMTN, SMTNL2, SMU1, SMUG1, SMURF1, SMURF2, SMYD1, SMYD2, SMYD3, SMYD4, SMYD5, SNAI1, SNAI2, SNAP23, SNAP25, SNAP29, SNAP47, SNAP91, SNAPC1, SNAPC2, SNAPC3, SNAPC4, SNAPC5, SNAPIN,
SNCA, SNCAIP, SNCB, SNCG, SND1, SNED1, SNF8, SNIP1, SNN, SNPH, SNRK, SNRNP200, SNRNP25, SNRNP27, SNRNP35, SNRNP40, SNRNP48, SNRNP70, SNRPA, SNRPA1, SNRPB, SNRPB2, SNRPC, SNRPD1, SNRPD2,
SNRPD3, SNRPE, SNRPF, SNRPG, SNRPN, SNTB1, SNTB2, SNTG1, SNTG2, SNU13, SNUPN, SNURF, SNW1, SNX1, SNX10, SNX11, SNX12, SNX13, SNX14, SNX15, SNX16, SNX17, SNX18, SNX19, SNX2,
SNX20, SNX21, SNX22, SNX24, SNX25, SNX27, SNX29, SNX3, SNX30, SNX31, SNX33, SNX4, SNX5, SNX6, SNX7, SNX8, SNX9, SOAT1, SOAT2, SOBP, SOCS1, SOCS2, SOCS3, SOCS4, SOCS5,
SOCS6, SOCS7, SOD1, SOD2, SOD3, SOHLH2, SON, SORBS1, SORBS2, SORBS3, SORD, SORL1, SORT1, SOS1, SOS2, SOSTDC1, SOWAHA, SOWAHC, SOWAHD, SOX1, SOX12, SOX13, SOX15, SOX17, SOX18,
SOX2, SOX21, SOX5, SOX6, SOX7, SOX8, SOX9, SP1, SP100, SP110, SP140, SP140L, SP2, SP3, SP4, SP5, SP6, SP7, SP8, SP9, SPA17, SPACA5, SPACA6, SPACA9, SPAG1,
SPAG16, SPAG17, SPAG4, SPAG5, SPAG6, SPAG7, SPAG8, SPAG9, SPARC, SPART, SPAST, SPATA1, SPATA12, SPATA13, SPATA17, SPATA18, SPATA2, SPATA20, SPATA24, SPATA2L, SPATA31G1, SPATA31H1, SPATA33, SPATA4, SPATA6,
SPATA6L, SPATA7, SPATC1, SPATC1L, SPATS1, SPATS2, SPATS2L, SPC24, SPC25, SPCS1, SPCS2, SPCS3, SPDL1, SPDYA, SPECC1, SPECC1L, SPEF1, SPEF2, SPEG, SPEN, SPESP1, SPG11, SPG21, SPG7, SPHK1,
SPHK2, SPI1, SPIB, SPICE1, SPIDR, SPIN1, SPIN2B, SPIN3, SPIN4, SPINDOC, SPINK13, SPINK2, SPINK5, SPINT2, SPIRE1, SPIRE2, SPMAP2, SPMAP2L, SPMIP4, SPMIP6, SPN, SPNS1, SPNS2, SPNS3, SPO11,
SPOCD1, SPOCK1, SPOCK2, SPOCK3, SPON2, SPOP, SPOPL, SPOUT1, SPP1, SPPL2A, SPPL2B, SPPL3, SPR, SPRED1, SPRED2, SPRED3, SPRING, SPRR2D, SPRTN, SPRY1, SPRY2, SPRY3, SPRY4, SPRYD3, SPRYD4,
SPRYD7, SPSB1, SPSB2, SPSB3, SPSB4, SPTA1, SPTAN1, SPTB, SPTBN1, SPTBN4, SPTBN5, SPTLC1, SPTLC2, SPTSSA, SPTSSB, SPTY2D1, SPX, SQLE, SQOR, SQSTM1, SRA1, SRARP, SRBD1, SRC, SRCAP

Transcription factor: KMT2B (lysine methyltransferase 2B)
